# larval dorsal multidendritic neuron ddaB

Organism: Drosophila melanogaster
Source: Alliance of Genome Resources curated wild-type expression

Larval class II multidendritic neuron whose cell body is relatively ventral compared to other multidendritic neurons in the dorsal sensory cluster, slightly dorsal to ddaA (Grueber et al., 2002; Orgogozo and Grueber, 2005).

Genes expressed here (3):
- ct (cut): (embryonic stage 16, immunohistochemistry) PMID:12654247
- RluA-1 (RluA pseudouridine synthase 1): (third instar larval stage, in situ reporter) PMID:33028630
- tutl (turtle): (third instar larval stage, in situ reporter) PMID:21811639; (third instar larval stage, immunohistochemistry) PMID:19783736

Further genes annotated to more specific terms (1):
- dar1 (dendritic arbor reduction 1)

Identifier: FBbt:00002026
Parent terms: is a larval dorsal multidendritic neuron; is a larval multidendritic class II neuron
Child terms with annotated genes: abdominal dorsal multidendritic neuron ddaB (1)
